Organism: Dictyostelium discoideum
Source: Gene Ontology annotations
Aspect: biological process
Evidence codes: IBA biological aspect of ancestor; IDA direct assay; IEA electronic annotation; IMP mutant phenotype; ISS sequence or structural similarity

Genes annotated directly (4):
- DDB_G0271730 (hypothetical protein): involved in, IBA
- DDB_G0282197 (membrane bound O-acyl transferase family protein): involved in, IBA
- dgat1 (diacylglycerol O-acyltransferase 1): involved in, IDA PMID:24562909; IBA
- dgat2 (diacylglycerol O-acyltransferase 2): acts upstream of or within, IMP PMID:24562909 | involved in, ISS; IBA; IEA

GO term: triglyceride biosynthetic process
The chemical reactions and pathways resulting in the formation of a triglyceride, any triester of glycerol.
Identifier: GO:0019432
Synonyms: triacylglycerol biosynthesis; triacylglycerol biosynthetic process; triglyceride anabolism; triglyceride biosynthesis; triglyceride formation; triglyceride synthesis
Parent terms: is a triglyceride metabolic process; is a acylglycerol biosynthetic process
